# myofibrillar myopathy

Organism: Homo sapiens
Source: GenCC gene-disease validity submissions

Genes (2):
- BAG3 (BAG cochaperone 3): definitive (unknown, ClinGen); definitive (autosomal dominant, G2P) PMID:19085932 PMID:20605452
- FLNC (filamin C): definitive (autosomal dominant, ClinGen) PMID:9791010 PMID:11038172; strong (autosomal dominant, PanelApp Australia) PMID:15929027 PMID:32112656

Identifier: MONDO:0018943
